positive regulation of dendritic cell chemotaxis
Gallus gallus, Gene Ontology annotations

Any process that activates or increases the frequency, rate or extent of dendritic cell chemotaxis.

Identifier: GO:2000510
Parent terms: is a positive regulation of leukocyte chemotaxis; is a positive regulation of mononuclear cell migration; is a regulation of dendritic cell chemotaxis
Regulates: positively regulates dendritic cell chemotaxis
Aspect: biological process
Evidence codes: IEA electronic annotation

Genes annotated directly: involved in, IEA (4):
C1QBP, CALR, GAS6, IL12A
